# eye pigment granule organization

Organism: Homo sapiens
Source: Gene Ontology annotations
Aspect: biological process
Evidence codes: IBA biological aspect of ancestor; ISS sequence or structural similarity

A process that is carried out at the cellular level which results in the assembly, arrangement of constituent parts, or disassembly of intracellular pigment storage granules in the eye.

Genes annotated directly (2):
- BLOC1S4 (biogenesis of lysosomal organelles complex 1 subunit 4): involved in, IBA
- SHROOM2 (shroom family member 2): involved in, ISS

Identifier: GO:0008057
Synonyms: eye pigment granule organisation
Parent terms: is a pigment granule organization
